# Elevated expression in Leydig cells (cell type group)

Organism: Homo sapiens
Source: Human Protein Atlas

Genes (154):
- ABCA8: (cell type enhanced, 966.6 nCPM)
- ABCA9: (group enriched, 419.5 nCPM)
- ACADL: (cell type enhanced, 164.1 nCPM)
- ADAM33: (cell type enhanced, 55.6 nCPM)
- ADAMTS12: (cell type enhanced, 179.0 nCPM)
- ADAMTS3: (cell type enhanced, 263.5 nCPM)
- ADAMTS5: (cell type enhanced, 109.7 nCPM)
- ADAMTSL3: (cell type enhanced, 601.3 nCPM)
- ADAMTSL5: (cell type enhanced, 22.5 nCPM)
- ADGRA2: (cell type enhanced, 84.1 nCPM)
- AGTR1: (cell type enhanced, 149.2 nCPM)
- ALX4: (cell type enhanced, 16.7 nCPM)
- ANGPTL1: (cell type enhanced, 575.1 nCPM)
- ANGPTL5: (cell type enhanced, 27.5 nCPM)
- APOD: (cell type enhanced, 1537.4 nCPM)
- ARHGAP20: (cell type enhanced, 204.4 nCPM)
- ARX: (cell type enhanced, 250.4 nCPM)
- ASPA: (cell type enhanced, 112.6 nCPM)
- B3GALT2: (cell type enhanced, 33.6 nCPM)
- C1QTNF2: (cell type enhanced, 15.7 nCPM)
- C1QTNF8: (cell type enhanced, 3.2 nCPM)
- C1S: (cell type enhanced, 1065.9 nCPM)
- C6 (complement C6): (cell type enhanced, 186.4 nCPM)
- C7: (cell type enhanced, 981.3 nCPM)
- CCDC192: (cell type enhanced, 84.6 nCPM)
- CCDC8: (cell type enhanced, 54.4 nCPM)
- CCN5: (cell type enhanced, 312.9 nCPM)
- CD248: (cell type enhanced, 84.5 nCPM)
- CD34: (cell type enhanced, 165.4 nCPM)
- CDCA7: (cell type enhanced, 92.6 nCPM)
- CFD (complement factor D): (group enriched, 1762.2 nCPM)
- CILP: (group enriched, 363.4 nCPM)
- COL15A1 (collagen type XV alpha 1 chain): (cell type enhanced, 712.1 nCPM)
- COL1A2: (cell type enhanced, 1449.5 nCPM)
- COL6A2: (cell type enhanced, 746.7 nCPM)
- COL6A3: (cell type enhanced, 521.1 nCPM)
- CTSK: (group enriched, 93.6 nCPM)
- CYGB (cytoglobin): (cell type enhanced, 102.3 nCPM)
- CYP26B1: (group enriched, 110.6 nCPM)
- DCN: (cell type enhanced, 5152.8 nCPM)
- DLK1: (group enriched, 1014.0 nCPM)
- DPT: (cell type enhanced, 103.5 nCPM)
- EBF1: (cell type enhanced, 2524.6 nCPM)
- ECM2: (cell type enhanced, 225.2 nCPM)
- EDNRA: (cell type enhanced, 127.0 nCPM)
- EMILIN1: (cell type enhanced, 104.8 nCPM)
- ENG: (cell type enhanced, 764.5 nCPM)
- ENTPD2: (cell type enhanced, 204.1 nCPM)
- F10: (cell type enhanced, 188.4 nCPM)
- FBLN2: (cell type enhanced, 193.7 nCPM)
- FBLN5: (group enriched, 705.7 nCPM)
- FBN1: (cell type enhanced, 670.7 nCPM)
- FGF10 (fibroblast growth factor 10): (cell type enhanced, 71.4 nCPM)
- FLRT2: (cell type enhanced, 1098.7 nCPM)
- FZD2: (cell type enhanced, 45.3 nCPM)
- GASK1A: (cell type enhanced, 25.2 nCPM)
- GLI1: (group enriched, 51.2 nCPM)
- GLT8D2: (cell type enhanced, 98.0 nCPM)
- GREB1L: (cell type enhanced, 756.0 nCPM)
- GSTM5 (glutathione S-transferase mu 5): (cell type enhanced, 106.9 nCPM)
- HHIP: (group enriched, 360.6 nCPM)
- HIC1: (cell type enhanced, 63.9 nCPM)
- HIF3A: (cell type enhanced, 465.5 nCPM)
- HOXD9: (cell type enhanced, 25.9 nCPM)
- HS6ST2: (cell type enhanced, 491.9 nCPM)
- HSF4: (cell type enhanced, 60.4 nCPM)
- HSPB6: (cell type enhanced, 254.2 nCPM)
- HTRA3: (cell type enhanced, 47.9 nCPM)
- IGDCC4: (cell type enhanced, 58.6 nCPM)
- IGF1: (cell type enhanced, 1189.9 nCPM)
- IGF2 (insulin like growth factor 2): (group enriched, 138.2 nCPM)
- IGFBP6 (insulin like growth factor binding protein 6): (cell type enhanced, 720.9 nCPM)
- IGFBP7: (cell type enhanced, 8234.1 nCPM)
- IGFN1: (cell type enhanced, 47.1 nCPM)
- IL1RAPL2: (cell type enhanced, 646.0 nCPM)
- INHBA (inhibin subunit beta A): (cell type enhanced, 225.4 nCPM)
- INSL3: (group enriched, 601.2 nCPM)
- KCNIP1: (cell type enhanced, 319.2 nCPM)
- KCNIP3: (cell type enhanced, 45.0 nCPM)
- KLF8: (cell type enhanced, 78.4 nCPM)
- LAG3: (cell type enhanced, 38.6 nCPM)
- LAMA2: (cell type enhanced, 3129.3 nCPM)
- LAMC3: (group enriched, 300.6 nCPM)
- LCNL1: (cell type enhanced, 87.1 nCPM)
- LEFTY2: (cell type enhanced, 1.6 nCPM)
- LHX9 (LIM homeobox 9): (group enriched, 137.2 nCPM)
- LPAR4: (group enriched, 44.7 nCPM)
- LRRC17: (cell type enhanced, 103.1 nCPM)
- LRRN4CL: (cell type enhanced, 23.1 nCPM)
- LSAMP (limbic system associated membrane protein): (cell type enhanced, 2509.1 nCPM)
- LTBP4: (cell type enhanced, 1219.9 nCPM)
- MAMDC2: (cell type enhanced, 154.1 nCPM)
- MAMLD1: (cell type enhanced, 193.9 nCPM)
- MEOX2: (cell type enhanced, 120.7 nCPM)
- MGAT4C: (cell type enhanced, 253.6 nCPM)
- MMP2 (matrix metallopeptidase 2): (cell type enhanced, 343.4 nCPM)
- MMP23B: (cell type enhanced, 14.5 nCPM)
- MSC: (cell type enhanced, 28.0 nCPM)
- MXRA8: (cell type enhanced, 163.7 nCPM)
- NEGR1 (neuronal growth regulator 1): (cell type enhanced, 2587.9 nCPM)
- NEURL1B: (cell type enhanced, 117.6 nCPM)
- NGF: (cell type enhanced, 111.9 nCPM)
- NGFR: (cell type enhanced, 111.7 nCPM)
- NR2F2: (cell type enhanced, 526.7 nCPM)
- NR5A1 (nuclear receptor subfamily 5 group A member 1): (cell type enhanced, 25.4 nCPM)
- NRK: (cell type enhanced, 608.2 nCPM)
- OGN: (cell type enhanced, 153.2 nCPM)
- OLFML1: (cell type enhanced, 35.5 nCPM)
- OMD: (cell type enhanced, 140.9 nCPM)
- OSR1: (cell type enhanced, 117.7 nCPM)
- OSR2: (group enriched, 725.1 nCPM)
- P3H3: (cell type enhanced, 71.1 nCPM)
- PAPLN: (cell type enhanced, 86.5 nCPM)
- PCDH18: (cell type enhanced, 40.0 nCPM)
- PDGFRA: (group enriched, 301.5 nCPM)
- PDGFRB: (cell type enhanced, 238.3 nCPM)
- PDZRN4: (cell type enhanced, 913.7 nCPM)
- PENK: (cell type enhanced, 922.0 nCPM)
- PI16: (group enriched, 335.5 nCPM)
- PKDCC (protein kinase domain containing, cytoplasmic): (cell type enhanced, 207.8 nCPM)
- PLA2G5: (cell type enhanced, 321.4 nCPM)
- PLAC9: (cell type enhanced, 781.6 nCPM)
- PLK5: (cell type enhanced, 76.6 nCPM)
- PLPP3: (cell type enhanced, 598.7 nCPM)
- PODN: (cell type enhanced, 371.4 nCPM)
- PROK1: (group enriched, 193.6 nCPM)
- PRPS2: (group enriched, 1809.4 nCPM)
- PRRX1: (cell type enhanced, 461.2 nCPM)
- PTCH1: (group enriched, 386.2 nCPM)
- PTCH2: (group enriched, 1885.2 nCPM)
- PTGDS: (cell type enhanced, 23234.4 nCPM)
- PWWP3B: (cell type enhanced, 113.4 nCPM)
- RAB3IL1: (cell type enhanced, 57.2 nCPM)
- RGMA: (cell type enhanced, 198.9 nCPM)
- RTL3: (cell type enhanced, 1.0 nCPM)
- SCARA5: (cell type enhanced, 200.5 nCPM)
- SCARF2: (cell type enhanced, 30.7 nCPM)
- SEMA3D: (cell type enhanced, 253.1 nCPM)
- SLITRK4: (cell type enhanced, 64.4 nCPM)
- SMIM41: (cell type enhanced, 20.0 nCPM)
- SMOC2: (cell type enhanced, 766.0 nCPM)
- SNED1: (cell type enhanced, 1952.0 nCPM)
- SPRY1: (cell type enhanced, 474.8 nCPM)
- TCEAL1: (cell type enhanced, 243.8 nCPM)
- TCEAL4: (cell type enhanced, 1163.7 nCPM)
- TCF21: (cell type enhanced, 75.2 nCPM)
- TCF23: (cell type enhanced, 11.9 nCPM)
- THBD: (cell type enhanced, 129.0 nCPM)
- TMEM200B: (cell type enhanced, 12.9 nCPM)
- TNMD: (cell type enhanced, 11.0 nCPM)
- TNS2: (cell type enhanced, 194.9 nCPM)
- VGLL3: (cell type enhanced, 268.6 nCPM)
- VIT: (cell type enhanced, 267.5 nCPM)
- WFIKKN2: (cell type enhanced, 9.3 nCPM)
